# Mesenchymal stem cell, Undefined

Organism: Mus musculus
Source: CellMarker 2.0
Tissue: Undefined
Condition: normal

Marker genes (15):
- Cd44 (CD44 antigen): review (PMID 27141940)
- Cdh2 (cadherin 2): experiment (PMID 33979628)
- Igfbp5 (insulin-like growth factor binding protein 5): experiment (PMID 33979628)
- Cxcl14 (C-X-C motif chemokine ligand 14): experiment (PMID 33979628)
- Cxcl12 (C-X-C motif chemokine ligand 12): experiment (PMID 33979628)
- Leprot (leptin receptor overlapping transcript): reported as LEPR; experiment (PMID 33979628)
- Agxt (alanine-glyoxylate aminotransferase): reported as AGT; experiment (PMID 33979628)
- Foxc1 (forkhead box C1): experiment (PMID 33979628)
- Leptin receptor: review (PMID 27141940)
- PDGFR-alpha: review (PMID 27141940)
- Adipoq (adiponectin, C1Q and collagen domain containing): experiment (PMID 33979628)
- Grem1 (gremlin 1, DAN family BMP antagonist): experiment (PMID 33979628)
- Mcam (melanoma cell adhesion molecule): reported as CD146; review (PMID 27141940)
- Gpx3 (glutathione peroxidase 3): experiment (PMID 33979628)
- Pdgfra (platelet derived growth factor receptor, alpha polypeptide): experiment (PMID 33979628)

Cell Ontology: CL:0000134
Papers: Mesenchymal stem cell subpopulations: phenotype, property and therapeutic potential. Cellular and molecular life sciences : CMLS 2016 (PMID 27141940) | Integrated OMICs unveil the bone-marrow microenvironment in human leukemia. Cell reports 2021 (PMID 33979628)
